Organism: Mus musculus
Source: Gene Ontology annotations
Aspect: biological process
Evidence codes: IEA electronic annotation; IMP mutant phenotype; ISO sequence orthology

Genes annotated directly (1):
- Atf4 (activating transcription factor 4): acts upstream of or within, IMP (occurs in aortic sinus) PMID:27812542

Genes annotated directly: involved in, IEA; ISO (4):
- Mfn2 (mitofusin 2)
- E2f3 (E2F transcription factor 3)
- Pdcd4 (programmed cell death 4)
- Sod2 (superoxide dismutase 2, mitochondrial)

Genes annotated directly: involved in, ISO (4):
Pparg Adcy10 Grp Stk4

GO term: positive regulation of vascular associated smooth muscle cell apoptotic process
Any process that activates or increases the frequency, rate or extent of vascular associated smooth muscle cell apoptotic process.
Identifier: GO:1905461
Synonyms: positive regulation of vascular smooth muscle cell apoptotic process; positive regulation of VSMC apoptotic process; up regulation of vascular associated smooth muscle cell apoptotic process; up regulation of vascular smooth muscle cell apoptotic process; up regulation of VSMC apoptotic process; up-regulation of vascular associated smooth muscle cell apoptotic process
Parent terms: is a positive regulation of smooth muscle cell apoptotic process; is a regulation of vascular associated smooth muscle cell apoptotic process
Regulates: positively regulates vascular associated smooth muscle cell apoptotic process
